# MEWO

Organism: Homo sapiens
Source: Harmonizome dataset CCLE Cell Line Gene CNV Profiles
Set type: cell line
Association: gene-cell line associations by copy number variation of gene across cell lines
Measurement: copy number variation by microarray

Human skin malignant melanoma cell line. (BRENDA Tissue and Enzyme Source Ontology, BTO_0003301)

High copy number (846):
LOC728739, SLC2A2, PGD, LOC100294362, RNF213, CAPRIN2, LINC00941, ERP44, TMEFF1, MSANTD3, CAVIN4, MSANTD3-TMEFF1, TEX10, STX17, STX17-AS1, DENND5B, SINHCAF, FLJ13224, DENND5B-AS1, AMN1, ETFBKMT, FAM110D, ZNF593, CATSPER4, CNKSR1,
SH3BGRL3, CEP85, DDX11-AS1, TSPAN11, DDX11, INVS, CD52, UBXN11, CRYBG2, ZNF683, TLCD4-RWDD3, KIRREL3, H3-5, NARS2, CHMP6, BAIAP2-DT, BAIAP2, CEP131, TEPSIN, NDUFAF8, MIR657, MIR338, MIR3065, MIR1250, NR4A3,
CYTH1, CASZ1, CIROZ, TARDBP, MASP2, EXOSC10, SRM, MTOR, LRRC32, GUCY2EP, TSKU, ROPN1B, ATAD3A, TMEM240, TMEM105, LINC00482, SLC38A10, SNORA24, SNHG8, PRSS12, LOC148413, CCNL2, MRPL20, AURKAIP1, MXRA8,
ANKRD65, VWA1, TMEM278, ATAD3C, ATAD3B, CPTP, TAS1R3, DVL1, INTS11, PUSL1, ACAP3, MIR4740, BAGE, MIR3186, SI, OXLD1, TSPAN10, PDE6G, CCDC137, BAGE2, BAGE4, BAGE3, SCNN1D, ACTG1, NPLOC4,
ATP12A, RNF17, SOX9, FSCN2, FAAP100, C1QTNF12, UBE2J2, LINC00673, KCNJ2-AS1, KCNJ2, FGF1, NDST3, QKI, LRRC37A3, MIR139, PDE2A, KCNJ16, FAM20A, PRKAR1A, MIR635, WIPI1, SLC16A6, ARSG, APOH, SERPINB3,
ARAP1, MIR4692, ATG16L2, STARD10, LOC440461, MIR634, LIMD2, LOC729683, STRADA, TACO1, PSMD12, TMTC1, AXIN2, TTTY13, PLEKHM1P1, SGSH, SLC26A11, MYO1D, GH2, TCAM1P, PRR29, ICAM2, GH1, CSH2, CD79B,
CSH1, PVALEF, ERN1, AMZ2, AMZ2P1, GNA13, HELZ, KCNH6, CYB561, ACE, FTSJ3, CCDC47, PSMC5, DDX42, SMARCD2, MAP3K3, CACNG5, LINC00674, KPNA2, CDC42EP4, CPSF4L, MTNAP1, CSHL1, SCN4A, COA4,
MRPL48, PAAF1, PLEKHB1, LIPT2, MILR1, MIR5047, POLG2, MIR3064, KCNE3, DDX5, SNORA50C, SNORD104, MIR4696, POLD3, DCAF7, DNAJB13, IPO8, TRABD2B, FOLR2, PHOX2A, INPPL1, FOLR1, FOLR3, RGS9, OVCH1,
EIF4A3, GAA, RUNX3, LAMTOR1, ANAPC15, COG1, SSTR2, VCF1, RNF169, XRRA1, ARHGAP27P1, CACNG4, B3GNT6, OMP, CAPN5, GDPD4, MYO7A, DERL2, C1QBP, P2RY6, P2RY2, RELT, NOL11, SNORA38B, RAB6A,
PECAM1, PPME1, CARD14, CEP95, CHRDL2, MIR4739, UCP2, CACNG1, CLPB, LOC100507351, C17orf58, BPTF, MGAT5B, NEU3, OR1G1, SCARNA20, HTR1D, ID3, E2F2, CLIC4, TEX2, TBX2, MGC16275, RPL38, SCARNA16,
LGALS3BP, CANT1, SNHG20, ENGASE, MIR4316, TBC1D3P2, LRTOMT, MIR3165, ACER3, SPCS2, UBALD2, RPL11, ELOA, ELOA-AS1, LYPLA2, HMGCL, PITHD1, GALE, FUCA1, MDS2, HNRNPR, MIR378F, TPBGL, CNR2, LINC02875,
PDIK1L, NACA2, FLJ45079, LOC646471, SELENON, MTFR1L, PAQR7, AUNIP, SLC30A2, TRIM63, LDLRAP1, EXTL1, MAN1C1, MIR3917, QRICH2, STMN1, PAFAH2, LOC728392, MIS12, RPAIN, CHCT1, NUP88, OR1A2, FAM168A, OR1D5,
PGM2L1, UCP3, ENPP7, SMURF2, SPHK1, MARCHF10, LOC400620, TANC2, MIR1253, C1QTNF1, C1QTNF1-AS1, METTL23, SRSF2, MIR636, ZNF594, SLC52A1, LINC00511, USP6, ZNF232, ZACN, EXOC7, SCIMP, LOC100130950, NLRP1, DNAI2,
ZFP3, TTYH2, CLNS1A, AQP11, IL22RA1, IFNLR1, NIPAL3, RCAN3AS, FAR2, ERGIC2, RCAN3, STPG1, MIR4684, EPHA8, GRHL3, LOC284632, C1QB, C1QA, C1QC, MIR4253, EPHB2, TEX46, MIR3115, KDM1A, PRKCA,
GPRC5C, LUZP1, KIF19, BTBD17, GPR142, TCEA3, ASAP3, TRIM47, TRIM65, MRPL38, UNC13D, WBP2, HID1, OTOP2, OTOP3, CDR2L, ATP5PD, MRPL58, CD300E, RNF157-AS1, FDXR, EMSY, CD300C, ZNF436-AS1, ZNF436,
FBF1, PRPSAP1, IL18BP, RNF121, LOC283214, NUMA1, KCTD2, INTS2, AANAT, ALPL, TBX4, FOXJ1, OR1D2, MACO1, CD300A, CD300LB, SRRM1, PITPNC1, ARHGEF17, OR1A1, OR1E2, OR3A2, OR3A1, RNF157, ASPA,
SPATA22, OR3A3, OR1E1, C2CD3, OR3A4P, CBX8, CBX2, OR2AT4, LOC100129216, USP35, ARRB1, MIR326, MFSD11, USH1G, PAK1, GAB2, JMJD6, CAMTA2, ENO3, INCA1, SPAG7, AAMDC, RSF1, TIMP2, CEP295NL,
KIF1C, ST6GALNAC1, JPT1, SNORD1B, ST6GALNAC2, SNORD1A, GALR2, ARMC7, NT5C, WNT4, SYF2, GRIN2C, NAT9, SLC38A12, CBX4, SLC16A5, RAP1GAP2, ZBTB40, PPM1D, CLUH, PAFAH1B1, WNT11, EFCAB3, UBE2O, CD300LD,
CD300LD-AS1, CDK3, RABEP1, SERPINH1, MOGAT2, MAP6, MED13, RAP1GAP, SRSF10, PNRC2, SLC39A11, CYGB, PRCD, SNHG16, SNORD1C, SLCO2B1, SEC14L1, DHX33, LINC00469, MRC2, BRIP1, RHBDF2, APPBP2, SUMO2, USP48,
NUP85, LOC100506801, THAP12, ECE1, OR1D4, TRPV3, DEFB108B, THRSP, NDUFC2-KCTD14, ALG8, NDUFC2, KCTD14, KCTD21, INTS4, FCHSD2, PSMB6, GLTPD2, PLD2, FADS6, ARRB2, MED11, MYOM3, MXRA7, METTL16, FAM86C1P,
SGSM2, CHRNE, C17orf107, GP1BA, PFN1, RNF167, SLC25A11, MNT, USP36, MIR3615, CD300LF, NHERF1, RAB37, SRR, SNORD91B, SNORD91A, TSR1, PELP1, NCMAP, USP32, SRP68, CCDC40, CEP112, MIR548AC, SYNGR2,
AFMID, GDPD5, TK1, IL40, TMEM235, BIRC5, TMC6, TMC8, TEN1, TEN1-CDK3, ACOX1, TLK2, TNRC6C, SDK2, MIR4738, UNK, H3-3B, EVPL, FAM43B, LINC01141, MUL1, CAMK2N1, LOC100133315, PLA2G2F, LOC100287042,
MIF4GD, GGA3, MRPS7, P4HA3, BAHCC1, VMO1, HP1BP3, SH2D5, KIF17, ZMYND15, PINK1, DDOST, CXCL16, KLHL35, RPS3, SNORD15A, SNORD15B, MINK1, TRPV1, SMTNL2, UVRAG, METTL2A, LOC339166, IL1A, IL1B,
IL36RN, IL36B, IL36A, IL38, TM4SF5, IL36G, IL37, PLA2G2D, OTUD3, PLA2G2E, PLA2G2A, PLA2G5, RHCE, EIF4G3, GALK1, DGAT2, LDLRAD2, VWA5B1, PLA2G2C, UBXN10, PADI4, PADI6, RIMS1, RCC2, WSCD1,
MYBBP1A, GGT6, SLC25A19, NBPF3, ERLN, SAP30BP, ITGB4, HSPG2, RNF186, MIR3678, AKR7A2, CKAP2L, CDA, KLHDC7A, HTR6, NBL1, TMCO4, IGSF21, PADI1, ACTL8, TBC1D16, SPNS2, RECQL5, SMIM5, BCAS3,
UBR4, DPH1, OVCA2, TACSTD2, MIR212, MIR132, RTN4RL1, OMA1, HIC1, SDHB, SLC66A1, RSRP1, MICOS10, MICOS10-NBL1, SPNS3, EMC1, MRTO4, LOC100506730, AKR7A3, HASPIN, TMEM50A, TSEN54, CASKIN2, TMEM94, GRB2,
LOC284009, PADI2, ITGAE, MIR4695, ALDH4A1, TAS1R2, ALOX15, ARHGEF10L, MYSM1, AKR7L, JUN, CPLANE2, ARHGEF19, JUN-DT, CYB5D2, PAX7, TAX1BP3, P2RX5-TAX1BP3, P2RX5, EMC6, MYO15B, ANKFY1, SERPINI2, LLGL2, SHPK,
SPATA21, ATP2A3, UBE2G1, MIR3183, TLCD2, MIR22HG, MIR22, CAPZB, TIMM22, SCARF1, PRPF8, RILP, MYO1C, ZZEF1, CTNNA3, P2RX1, BHLHA9, SMG6, PADI3, ZBBX, PDCD10, CTNS, SZRD1, NECAP2, SEPTIN9,
SERPINF1, SOCS3, SERPINF2, WDR81, UQCRHL, FBXO42, SLC43A2, IFFO2, CRK, LMTK1, NCBP3, KRTAP5-8, KRTAP5-7, LRRC77P, TRARG1, SLC66A2, TXNL4A, HSBP1L1, KCNG2, TMEM51-AS1, WDR49, EPHA2, CAMKK1, ZBTB17, CTRC,
CASP9, CELA2A, CELA2B, EFHD2, SPEN, MIR551B, SLC25A34, FBLIM1, TMEM82, PRDM2, SRARP, PDPN, YWHAE, LOC400736, MFAP2, KRTAP5-9, KRTAP5-11, KRTAP5-10, NADSYN1, SERPINI1, GOLIM4, ABR, SPEN-AS1, SMYD4, AGMAT,
DNAJC16, ATP13A2, PGS1, PRAMEF16, LRRC38, DHCR7, PITPNA-AS1, PITPNA, RBFA, MRM3, DBIL5P, GEMIN4, TLCD3A, MICU2, ZDHHC20, SAP18, SKA3, INPP5K, LINC01134, NXN, FLJ42102, MRPL57, DDI2, MIPEPP3, DFFA,
CENPS-CORT, CENPS, CORT, SMIM1, CCDC27, GFOD3P, DFFB, LRRC47, C1orf174, LOC653486, CEP104, ANGPTL7, MTOR-AS1, UBIAD1, CFAP107, HSPB7, PRAMEF12, DNAH17, PRAMEF17, PRAMEF1, PRAMEF14, PRAMEF9, PRAMEF15, AADACL4, DRAXIN,
FBXO2, MAD2L2, FBXO6, DISP3, MIR4632, AADACL3, FGF9, LOC284661, PLOD1, MIIP, MFN2, EGFEM1P, KIAA2013, LOC100506388, RPA1, LIAT1, DHRS3, AGTRAP, MTHFR, TPRG1L, WRAP73, TP73, TNFRSF8, TRMT10C, PCNP,
LOC391003, PRAMEF19, LATS2, LNP1, LINC00339, AMER2, FAM131C, CLCNKB, LINC01346, PICSAR, LINC00163, UBE2G2, SUMO3, CLCNKA, PTTG1IP, FBXO44, RNU6-48P, TNFRSF1B, MMRN1, GNG2, MIR4689

Low copy number (1036):
PTCH1, LINC01546, EMP1, TMPRSS13, CARD19, GSG1, ARSD, ARSL, LINC01559, LOC389906, KATNIP, ARL16, ENDOV, MIR4730, FAM74A3, SPATA31A3, ZNF658, IL21R-AS1, KDM8, FLJ21408, NSMCE1, HGS, MRPL12, NOTUM, MYADML2,
ANAPC11, PCYT2, NPB, SLC25A10, MAFG, ALYREF, SIRT7, ARHGDIA, PYCR1, MAFG-AS1, PPP1R27, GCGR, P4HB, MCRIP1, GRIN2B, ANKRD20A4P, COQ8A, NPTX1, PFKL, AIRE, ICOSLG, RRP1, LOC284837, CSTB, RRP1B,
PDXK, PWP2, GATD3, LOC286359, PKNOX1, NDUFV3, U2AF1, ASPSCR1, STRA13, TFF1, TMPRSS3, TFF2, IL21R, GTF3C1, RSPH1, IL27, CLN3, APOBR, NUPR1, SBK1, SGF29, SULT1A2, FAM74A1, AGPAT3, TMEM178B,
ADGRE4P, DNMT3L, POFUT2, LOC642852, LRRC45, DCXR, GPS1, DUS1L, RAC3, PRB2, CBS, CRYAA, TFF3, XPO6, GSG1L, PRSS3, CREB3, TLN1, TPM2, CA9, MSMP, GBA2, NPR2, RGP1, SPAG8,
FAM221B, HINT2, CCDC107, SIT1, RMRP, ARHGEF39, HRCT1, SPAAR, OR13J1, TMEM8B, TESK1, MIR4667, CD72, OR2S2, CIMIP2B, LOC100129027, CD7, UTS2R, TEX19, DCAF12, SECTM1, CSNK1D, SLC16A3, LOC100132352, RAPGEF4,
LOC642929, FOXE1, ANP32B, HEMGN, TRMO, XPA, NCBP1, NANS, TRIM14, TRAPPC10, PRKX, TP53AIP1, EPHB1, MYO18B, ATP8B5P, ANXA2P2, PTENP1, COL18A1-AS2, SIK1, UBAP1, SPATA31F2P, DNAJB5, LOC440896, FANCG, ATOSB,
VCP, STOML2, PHF24, PIGO, SPATA31G1, SPATA31F1, CCL21, CCL19, CCL27, IL11RA, CNTFR-AS1, LOC100128361, SNORA84, ANKRD19P, MIR3651, BICD2, LINC00475, NOL8, FGD3, OGN, AQP7P3, OMD, RFNG, UMODL1-AS1, LOC100128076,
RPP25L, SIGMAR1, IRF8, OPCML, SPATC1L, FTCD, PCBP3, COL6A1, MCM3AP-AS1, COL6A2, SNORD121A, LSS, MYORG, SPMIP6, NUDT2, SUSD3, IPPK, FASN, TDRD7, ALG2, SEC61B, TMOD1, MXRA5, GALT, TP53I13,
GIT1, ABHD15, CORO6, LINC00313, UNC13B, KIF24, ENHO, DNAI1, FAM219A, ANKS6, ASPN, GALNT12, DIP2A-IT1, CCIN, MIR423, MIR3184, NSRP1, SLC6A4, BLMH, GOSR1, RECK, GNE, IL4R, ZNF295-AS1, ZBTB21,
CCDC180, SLC35D2, YBEY, MCM3AP, OGFOD3, GADD45G, LOC286238, MIR4289, S1PR3, C21orf58, MIR4290, CACNA1C-IT3, CACNA1C-AS4, CKS2, MIR3153, MIR2278, LINC00642, MIR3667HG, RAI14, MIR3074, MIR24-1, MIR27B, MIR23B, LINC01501, TSTD2,
SMIM35, ZNF782, LOC100132781, ZNF510, SLC37A1, LOC441455, HABP4, PRXL2C, ZNF367, COL15A1, ANKRD13B, LINC00319, TBC1D2, LOC286370, PGM5P2, ZNF484, VIPR2, RNF38, CLTA, TMIGD1, TBC1D29P, CPD, NFIL3, LOC100129316, SPTLC1,
DCTN3, CTSV, TGFBR1, ARID3C, GAS2L1P2, SUGT1P4-STRA6LP-CCDC180, LOC100499484, LOC158434, HSD17B3, FOXK2, UBE2R2, PCNT, FBP1, FBP2, MIRLET7F1, MIRLET7A1, MIRLET7D, SLC71A2, LOC100507424, RHNO1, LINC02603, CACNA1C-AS1, TULP3, NRIP2, LOC283440,
ITFG2, FKBP4, NUTM2F, DCP1B, SECISBP2, LINC00940, FOXM1, MIR4291, BARX1, PTPDC1, FANCC, NINJ1, FAM120AOS, S100B, SHC2, KIFC3, CDC14B, ROR2, SULT1A1, AUH, CRLF3, MIR4670, ZNG1F, FOXD4L6, EFCAB5,
SH3GL1P2, COL18A1-AS1, GYG2, MIR3649, FBXL14, MIR3910-1, MIR3910-2, LINC00092, NXNL2, ZNF705A, RAB40B, FN3K, FN3KRP, NARF, MELK, ADARB1, LOC100132077, ZNF169, FAM120A2P, DIRAS2, IFFO1, GAPDH, ATN1, MRPL51, SCARNA10,
SPSB2, C12orf57, NCAPD2, VAMP1, CD27, TAPBPL, CD27-AS1, PTPN6, MIR200C, MIR141, ENO2, RPL13P5, PHB2, DSTNP2, SCARNA12, EMG1, SLC71A3P, LINC00111, MX2, HNRNPK, QNG1, MIR7-1, SLC28A3, LINC00942, CCDC57,
NANOG, NANOGNB, C1RL-AS1, C1RL, RBP5, C1R, CD163, CLSTN3, LPCAT3, C1S, DPPA3, APOBEC1, GDF3, PEX5, ACSM4, CLEC4C, ECM2, CD163L1, CNTFR, RAD52, AFAP1-AS1, CENPP, RIPK4, ABCG1, LRRC23,
NFX1, BAG1, SPINK4, AQP7, CHMP5, LOC158435, RUSC2, FAM66C, FAM90A1, FAM86FP, WDR45B, UBAP2, MIR4540, MIR4475, HEXD, CYBC1, ZNF750, UNQ6494, SHC3, LRTM2, DNAJA1, SMU1, CLEC4A, FOXJ2, NECAP1,
POU5F1P3, C3AR1, KDM5A, FAM120A, WNK2, PIANP, LAG3, ACRBP, PTMS, ING4, NOP2, LPAR5, MLF2, CHD4, SCARNA11, SCNN1A, PLEKHG6, TNFRSF1A, TPI1, PHF2, CD4, LRRC37BP1, ADD2, SPATA31D5P, SPATA31D4,
RMI1, GKAP1, ISCA1, TUT7, UBQLN1, IDNK, MIR708, MIR5579, ADIPOR2, YARS2, CORO2A, GAS1, LOC100506834, RESF1, MANBA, GLIPR2, XG, SUGT1P1, ANKRD18B, AFAP1, CCDC90B, SNORA70E, FAM181B, DDIAS, KIF27,
AQP3, SPATA31D3, SPATA31D1, TBCD, CLEC2D, SEMA4D, SPIN1, SLC19A1, MIR4300, B4GALT1, ZNF826P, CCDC77, ZNF384, GNB3, GPR162, P3H3, CDCA3, USP5, SLC6A13, AOPEP, SLC2A3, CCAR2, LINC00479, MX1, TLE1,
RYR2, NAA35, NTSR1, CLEC6A, NOBOX, DNM1L, PKP2, LOC494127, LINC02872, ALG10, CLEC1A, CLEC7A, CLEC9A, CLEC2A, CLEC2B, CLEC12B, CLEC12A, KLRF2, KLRF1, SLC2A13, PCF11, RAB30-DT, RAB30, CD69, NFKB1,
SPATA31C2, CDK20, NOL6, ANKRD42, PRCP, AICDA, MFAP5, UBASH3A, CTSLP8, SPATA31E1, LOC392364, KLRC4, KLRC3, APBA1, IL10RA, LOC374443, CLEC4E, CLEC4D, LTBR, MAGOHB, TAS2R50, PRH1, TAS2R13, PRR4, KLRA1P,
TAS2R10, TAS2R8, TAS2R9, TAS2R7, PRH2, TAS2R14, STYK1, TEFM, COPS7A, DPRXP4, ADAP2, LINC00112, KLRD1, GABARAPL1, KLRK1, KLRC4-KLRK1, GOLM1, RASEF, TAOK1, PTPRN2, GRHPR, CLEC1B, SSH2, CTSL, PRMT2,
CLECL1, UBE2D3, APTX, LOC728743, RARRES2, REPIN1, LINC00996, ZNF775, PZP, PZP2P, LINC00987, LRRC61, ZBED10P, GIMAP8, GIMAP7, A2M-AS1, ARHGEF5, EBLN3P, ERCC6L2-AS1, METRNL, GIMAP4, GIMAP6, GIMAP1, GIMAP5, GIMAP1-GIMAP5,
GIMAP2, TMEM176A, TMEM176B, KCNH2, UMODL1, ABCB8, ASIC3, TMUB1, RIMKLB, PHC1, M6PR, ERCC6L2, PRDM15, KCNA5, KCNA1, TIGAR, CTSL3P, KLRB1, LOC100507346, PARP11, LOC389765, TAS2R42, CD9, MIR4733, ATAD5,
RNF135, FGD4, MIR4476, GBX1, ASB10, PRKAG2-AS1, LINC01003, FABP5P3, MIR3907, CRYGN, WDR86-AS1, WDR86, RHEB, MIR671, ABCF2, SMARCD3, CHPF2, ZNF786, ZNF425, ZNF398, PRMT8, KRABD3, ZNF467, SSPOP, LINC00612,
LINC00937, ZNF783, ZNF212, ZNF746, ZNF777, LOC440173, INSIG1, TAS2R30, LOC441454, IARS1, GABBR2, CNPY1, SHH, ACTR3C, PAXIP1-DT, HTR5A-AS1, GALNT18, FASTK, AOC1, KLRC1, KLHL14, EED, HIKESHI, CCDC81, FGF6,
DYRK4, FERRY3, RAD51AP1, KCNA6, GALNT8, NDUFA9, FGF23, SP140L, PDE9A, PRB3, TAS2R20, YBX3, TAS2R31, XRCC2, NUB1, C7orf33, ZNF282, PRB4, TLE4, TOMM5, ZBTB5, LOC155060, TRMT10B, EXOSC3, EN2,
MIR548AL, PAXIP1, PAXIP1-AS2, LOC285889, RNF32, RNF32-DT, A2M, PDIA4, HTR5A, LINC00244, WDR4, GALNT11, MNX1, MNX1-AS1, PLGRKT, AKAP3, MIR153-2, ACTR3B, CCDC89, TMEM215, MIR193A, MIR4725, MIR365B, KLRG1, AGAP3,
A2ML1, MIR548AU, ZNF767P, FZD4, OR7E2P, C9orf153, PRSS23, RFK, RPSAP9, WNT5B, OLR1, NTRK2, PICALM, BCYRN1, FBXO10, VPS13A-AS1, CEP78, LMBR1, PPP6R2, FOXB2, PCA3, GRM5-AS1, TAS2R46, SLC4A2, CDK5,
TAF1L, UBE3C, ATG9B, TPK1, QTGAL, NTF3, NOM1, CREBZF, TMEM126A, TMEM126B, CTSC, PSAT1, TMEM52B, POLR1E, CRACR2A, LOC100506368, C9orf40, CARNMT1, AGTPBP1, LOC574538, SUZ12P1, DNAJB6, FOLH1B, FAM95C, MIR548F4,
MIR4724, CUL1, LINC01252, SLC2A14, TSPAN9, TRPM6, TRIM77, VPS13A, TMEM135, LOC100506314, SYTL2, TEAD4, DDX12P, NAALAD2, CHORDC1, GALNTL5, MIR5707, ALDH1B1, IGFBPL1, VWF, ZFAND5, ALDH1A1, FLJ20518, RAB38, KMT2C,
RORB, NMRK1, ANO2, FAM201A, FRMPD1, SLC25A51, ZCCHC7, MIR614, GPRC5D, MIR595, ATP6V0E2, MANSC1, LOH12CR2, TRIM64, MIR4490, TAS2R19, GDA, ABLIM2, GNAQ, FAM76B, CEP57, LY6D, FGF12, DCAF10, SLC36A4,
B4GALNT3, VSTM5, MED17, TOPORS, TZMP1, DDX47, RPL13AP20, NDUFB6, HEPHL1, ZNF862, IZUMO1R, NINJ2, ATP6V0E2-AS1, PIWIL4, ANKRD18A, ZNF423, CACNA2D4, C9orf57, DIP2A, RAB11FIP4, TYR, JRKL, MIR1260B, CCDC82, MTNR1B,
ESYT2, TMPRSS2, EZH2, LOC100506585, RBM33, DUSP16, MIR613, CDKN1B, SNORA8, SNORA1, SNORA32, SNORA18, MIR1304, SNORA40, TAF1D, SCARNA9, SNORA25, SNORD6, SNORD5, PANX1, KDM4E, KDM4D, CWC15, SRSF8, ANKRD49,
MRE11, GPR83, FAM234B, PRKACG, C11orf97, EVI2B, OMG, EVI2A, GPR19, ANXA1, CREBL2, GRIP1, OSTF1, LRP6, SLC25A1, FRMD3, APOLD1, PRKCE, GNA14, CEP295, BKGD, PRUNE2, MBL2, LINC00689, ENTREP1,
BANCR, DYNC2I1, NOX4, TRIM49C, RIGI, CCDC83, PRB1, ACO1, LYNX1, ARCN1, AMOTL1, UBTFL1, MIR204, MIR4492, UPK2, DDX6, FAT3, JRKL-AS1, MTMR2, DEUP1, PRKAG2, FUT4, TTC36, TMEM25, HTR7P1,
CFAP95-DT, PTAR1, RPL23AP64, FOXR1, VPS11, MAMDC2-AS1, HMBS, H2AX, C2CD2L, DPAGT1, HYOU1, SESN3, SLC37A4, MIR3656, TRAPPC4, RPS25, CENATAC, BCL2L14, MIR100, MIRLET7A2, TREH, PHLDB1, BCL9L, CXCR5, MPZL2,
RHBDL3, ATP5MG, CD3E, CD3D, UBE4A, CD3G, LOC100131626, SNAP25-AS1, IFT46, CLTCL1, SMC5-DT, SLC6A12, NLRX1, ABCG4, NHERF4, HINFP, C2CD2, CEMIP2, FAM27C, MIR4493, SMCO4, MPZL3, SCN4B, ERC1, TJP2,
KLF9, SMC5, BSX, LOC341056, HSPA8, CRTAM, CLMP, ENDOD1, DRC12, NCAPG2, ABHD17B, TLL1, C9orf85, BLID, MIR125B1, OR8D4, OR6X1, OR4D5, OR6T1, SCN2B, OR10S1, VWA5A, OR8G2P, OR51B5, SPATA31A1,
TRIM29, HEBP1, CFAP95, JHY, C1QTNF5, RNF26, MFRP, THY1, USP2-AS1, TMEM225, OAF, TENM4, NF1, GCNT1, OR6M1, ZNF202, USP2, SC5D, JAML, TBCEL, OR10G7, OR10G4, OR10G9, OR10G8, OR8B2,
OR8B3, OR8B8, OR8D2, SYK, OR8G5, OR8G1, OR8D1, FXN, OR8B4, MCAM, KMT2A
